Organism: Homo sapiens
Source: DoRothEA
Confidence scale: A (highest, curated) to E (lowest, predicted from motifs or co-expression)

Confidence C, positive mode of regulation (62):
- ABCB1 (ATP binding cassette subfamily B member 1)
- ADD3 (adducin 3)
- AREG (amphiregulin)
- ARID5B (AT-rich interaction domain 5B)
- ASAP2 (ArfGAP with SH3 domain, ankyrin repeat and PH domain 2)
- ATP8B1 (ATPase phospholipid transporting 8B1)
- CCND1 (cyclin D1)
- CD44 (CD44 molecule (IN blood group))
- CD9 (CD9 molecule)
- CDK6 (cyclin dependent kinase 6)
- CEP112 (centrosomal protein 112)
- CHN2 (chimerin 2)
- DAAM1 (dishevelled associated activator of morphogenesis 1)
- EHBP1 (EH domain binding protein 1)
- EPB41L1 (erythrocyte membrane protein band 4.1 like 1)
- EPB41L2 (erythrocyte membrane protein band 4.1 like 2)
- EPHA6 (EPH receptor A6)
- ERI3 (ERI1 exoribonuclease family member 3)
- FGD5 (FYVE, RhoGEF and PH domain containing 5)
- FOXP1 (forkhead box P1)
- FRMD3 (FERM domain containing 3)
- GLS (glutaminase)
- GOLIM4 (golgi integral membrane protein 4)
- HDAC7 (histone deacetylase 7)
- IL33 (interleukin 33)
- LIMA1 (LIM domain and actin binding 1)
- LIMCH1 (LIM and calponin homology domains 1)
- LNX1 (ligand of numb-protein X 1)
- MAML2 (mastermind like transcriptional coactivator 2)
- MEF2C (myocyte enhancer factor 2C)
- NAALADL2 (N-acetylated alpha-linked acidic dipeptidase like 2)
- NHSL3 (NHS like 3)
- NOL4L (nucleolar protein 4 like)
- NR3C2 (nuclear receptor subfamily 3 group C member 2)
- NRXN1 (neurexin 1)
- OXR1 (oxidation resistance 1)
- PCDH1 (protocadherin 1)
- PHACTR2 (phosphatase and actin regulator 2)
- PLCB1 (phospholipase C beta 1)
- PLEKHG1 (pleckstrin homology and RhoGEF domain containing G1)
- PPARG (peroxisome proliferator activated receptor gamma)
- PRKCH (protein kinase C eta)
- PRR5L (proline rich 5 like)
- SLC25A28 (solute carrier family 25 member 28)
- SPRED2 (sprouty related EVH1 domain containing 2)
- SPTBN1 (spectrin beta, non-erythrocytic 1)
- ST14 (ST14 transmembrane serine protease matriptase)
- SULT1C4 (sulfotransferase family 1C member 4)
- TBL1XR1 (TBL1X/Y related 1)
- TEAD1 (TEA domain transcription factor 1)
- TGIF1 (TGFB induced factor homeobox 1)
- TMEM131 (transmembrane protein 131)
- TRIO (trio Rho guanine nucleotide exchange factor)
- TRPC6 (transient receptor potential cation channel subfamily C member 6)
- TRPS1 (transcriptional repressor GATA binding 1)
- USP3 (ubiquitin specific peptidase 3)
- UTRN (utrophin)
- VIM (vimentin)
- WNT4 (Wnt family member 4)
- YAP1 (Yes1 associated transcriptional regulator)
- ZBTB7B (zinc finger and BTB domain containing 7B)
- ZNF608 (zinc finger protein 608)

Transcription factor: TCF4 (transcription factor 4)
